Gene list: abnormal pro-b cell morphology
Species: Mus musculus (genes given as human orthologs)
Database: Harmonizome dataset MPO Gene-Phenotype Associations
Description: any structural anomaly of the progenitor cells of the B cell lineage, with some lineage specific activity such as early stages of recombination of B cell receptor genes, but are not yet fully committed to the B cell lineage until the expression of PAX5 occurs (Mammalian Phenotype Ontology, MP_0005432)
Link: http://www.informatics.jax.org/searches/Phat.cgi?id=MP:0005432
Set type: phenotype
Association: gene-phenotype associations from phenotyping studies of knockout mice
Measurement: association by various assays depending on phenotype

Genes (66):
- ABL1 (ABL proto-oncogene 1, non-receptor tyrosine kinase)
- ARID3A (AT-rich interaction domain 3A)
- ARID5B (AT-rich interaction domain 5B)
- ATP11C (ATPase phospholipid transporting 11C (ATP11C blood group))
- BAD (BCL2 associated agonist of cell death)
- BLNK (B cell linker)
- BTK (Bruton tyrosine kinase)
- CCR9 (C-C motif chemokine receptor 9)
- CD72 (CD72 molecule)
- CD79A (CD79a molecule)
- CD79B (CD79b molecule)
- CDH17 (cadherin 17)
- CXCL12 (C-X-C motif chemokine ligand 12)
- CXCR4 (C-X-C motif chemokine receptor 4)
- CYLD (CYLD lysine 63 deubiquitinase)
- DCK (deoxycytidine kinase)
- DCLRE1C (DNA cross-link repair 1C)
- EBF1 (EBF transcription factor 1)
- ERN1 (endoplasmic reticulum to nucleus signaling 1)
- ESR2 (estrogen receptor 2)
- ETS1 (ETS proto-oncogene 1, transcription factor)
- FBXO7 (F-box protein 7)
- FES (FES proto-oncogene, tyrosine kinase)
- FLT3 (fms related receptor tyrosine kinase 3)
- FLT3LG (fms related receptor tyrosine kinase 3 ligand)
- FNIP1 (folliculin interacting protein 1)
- FZD9 (frizzled class receptor 9)
- GON4L (gon-4 like)
- HAX1 (HCLS1 associated protein X-1)
- HTRA2 (HtrA serine peptidase 2)
- IFNB1 (interferon beta 1)
- IGHM (immunoglobulin heavy constant mu)
- IGLL1 (immunoglobulin lambda like polypeptide 1)
- IKZF1 (IKAROS family zinc finger 1)
- IL2 (interleukin 2)
- IL6 (interleukin 6)
- INPP5D (inositol polyphosphate-5-phosphatase D)
- KAT6A (lysine acetyltransferase 6A)
- KMT2A (lysine methyltransferase 2A)
- KMT2E (lysine methyltransferase 2E (inactive))
- LYL1 (LYL1 basic helix-loop-helix family member)
- NFKBIA (NFKB inhibitor alpha)
- NLK (nemo like kinase)
- PAX5 (paired box 5)
- PGM3 (phosphoglucomutase 3)
- PIK3R1 (phosphoinositide-3-kinase regulatory subunit 1)
- PLCG2 (phospholipase C gamma 2)
- RAD50 (RAD50 double strand break repair protein)
- RAG1 (recombination activating 1)
- RNF8 (ring finger protein 8)
- SERPINI2 (serpin family I member 2)
- SH3BP2 (SH3 domain binding protein 2)
- SOX4 (SRY-box transcription factor 4)
- SPI1 (Spi-1 proto-oncogene)
- SYK (spleen associated tyrosine kinase)
- TAC4 (tachykinin precursor 4)
- TCF12 (transcription factor 12)
- TCF3 (transcription factor 3)
- TCF4 (transcription factor 4)
- TET2 (tet methylcytosine dioxygenase 2)
- TNFRSF11B (TNF receptor superfamily member 11b)
- TNFSF11 (TNF superfamily member 11)
- TP53 (tumor protein p53)
- TSHR (thyroid stimulating hormone receptor)
- TWSG1 (twisted gastrulation BMP signaling modulator 1)
- ZBTB7A (zinc finger and BTB domain containing 7A)
